Phenotype: increased protein level during cellular response to hydrogen peroxide
Species: Schizosaccharomyces pombe
Database: PomBase single-locus phenotype annotations
Description: A cell phenotype observed in the vegetative growth phase of the life cycle in which the amount of protein measured in a cell during a cellular response to hydrogen peroxide is higher than normal. Total protein or a specific protein may be affected.
Identifier: FYPO:0001102
Synonyms: increased protein level during cellular response to H2O2; increased protein level during cellular response to hydrogen peroxide during vegetative growth
Parent terms: is a increased protein level during vegetative growth; is a altered protein level during cellular response to hydrogen peroxide
Child terms with annotated genes: increased nuclear protein level during cellular response to hydrogen peroxide (2)

Genes whose perturbation gives this phenotype (2):
- trx1 (thioredoxin Trx1): trx1delta (deletion, Western blot assay) PMID:22245228
- tpx1 (thioredoxin peroxidase Tpx1): tpx1(1-181) (partial_amino_acid_deletion, Not assayed or wild type, Western blot assay) PMID:22245228; tpx1+ (wild_type, Overexpression, Western blot assay) PMID:22245228; tpx1delta (deletion, Western blot assay) PMID:22245228; 1 more

Further genes annotated to more specific terms (1):
- wis1 (mitogen-activated protein kinase kinase Wis1)
